# PTPN18

Organism: Homo sapiens
Source: miEAA, miRTarBase mature

microRNAs (11):
hsa-miR-1199-3p hsa-miR-1252-5p hsa-miR-16-5p hsa-miR-3919 hsa-miR-3925-5p hsa-miR-4476 hsa-miR-4484 hsa-miR-4533 hsa-miR-4773 hsa-miR-651-3p hsa-miR-6876-5p
